Organism: Rattus norvegicus
Source: Gene Ontology annotations
Aspect: biological process
Evidence codes: ISO sequence orthology

Genes annotated directly: acts upstream of or within, ISO (5):
Abcc9 Cox6b2 Fkrp Fmo2 Nox1

GO term: oxygen metabolic process
The chemical reactions and pathways involving diatomic oxygen (O2).
Identifier: GO:0072592
Synonyms: diatomic oxygen metabolic process; oxygen metabolism
Parent terms: is a metabolic process
